melanocyte differentiation
Homo sapiens, Gene Ontology annotations

The process in which a relatively unspecialized cell acquires specialized features of a melanocyte.

Identifier: GO:0030318
Synonyms: melanocyte cell differentiation; melanophore differentiation
Parent terms: is a pigment cell differentiation
Aspect: biological process
Evidence codes: IBA biological aspect of ancestor; IEA electronic annotation; IEP expression pattern; IMP mutant phenotype; ISS sequence or structural similarity; NAS non-traceable author statement; TAS traceable author statement

Genes annotated directly (13):
- MEF2C (myocyte enhancer factor 2C): involved in, ISS PMID:21610032
- MREG (melanoregulin): involved in, IBA
- CITED1 (Cbp/p300 interacting transactivator with ED-rich tail 1): involved in, IEP PMID:8901575; IBA; IEA
- SYT14P1 (synaptotagmin 14 pseudogene 1): involved in, IMP (occurs in melanocyte) PMID:23999003
- TYRP1 (tyrosinase related protein 1): involved in, IBA
- OR51E2 (olfactory receptor family 51 subfamily E member 2): involved in, IMP PMID:27226631
- MITF (melanocyte inducing transcription factor): involved in, NAS PMID:9647758; IBA
- KIT (KIT proto-oncogene, receptor tyrosine kinase): involved in, TAS PMID:21057534; ISS; IEA
- EDNRB (endothelin receptor type B): involved in, IEA
- ENPP1 (ectonucleotide pyrophosphatase/phosphodiesterase 1): involved in, IMP PMID:28964717
- LRMDA (leucine rich melanocyte differentiation associated): involved in, IMP PMID:23395477; IBA
- USP13 (ubiquitin specific peptidase 13): involved in, TAS PMID:21811243
- OCA2 (OCA2 melanosomal transmembrane protein): involved in, IBA
